erythrocyte development
Danio rerio, ZFIN single-gene phenotypes, by affected structure or process

The process whose specific outcome is the progression of an erythrocyte over time, from its formation to the mature structure.

Identifier: GO:0048821
Synonyms: RBC development; red blood cell development
Parent terms: is a myeloid cell development; part of erythrocyte differentiation
Child terms with annotated genes: erythrocyte maturation (22); nucleate erythrocyte development (7)
Aspect: biological process

Genes whose perturbation gives this phenotype (13):
- unm_sm322: (disrupted) unm_sm322<sm322/sm322> ZDB-PUB-121010-26
- unm_sm426: (disrupted) unm_sm426<sm426/sm426> ZDB-PUB-121010-26
- unm_sm418: (disrupted) unm_sm418<sm418/sm418> ZDB-PUB-121010-26
- hif1al (hypoxia inducible factor 1 subunit alpha, like): (disrupted) hif1al<ihb20180621/ihb20180621> ZDB-PUB-201011-9; (disrupted) hif1al<ihb20180620/ihb20180620> ZDB-PUB-201011-9
- unm_sm07: (disrupted) unm_sm07<sm07/sm07> ZDB-PUB-121010-26
- rps19 (ribosomal protein S19): (disrupted) WT + MO2-rps19 ZDB-PUB-080610-9
- unm_sm296: (disrupted) unm_sm296<sm296/sm296> ZDB-PUB-121010-26
- rps29 (ribosomal protein S29): (disrupted) rps29<hi2903Tg/hi2903Tg> ZDB-PUB-140516-3
- etv7 (ETS variant transcription factor 7): (process quality) WT + MO1-etv7 ZDB-PUB-140220-15; (process quality) WT + MO2-etv7 ZDB-PUB-140220-15
- unm_sm294: (disrupted) unm_sm294<sm294/sm294> ZDB-PUB-121010-26
- unm_sm319: (disrupted) unm_sm319<sm319/sm319> ZDB-PUB-121010-26
- unm_sm280: (disrupted) unm_sm280<sm280/sm280> ZDB-PUB-121010-26
- foxc1a (forkhead box C1a): (disrupted) foxc1a<nju19/nju19> ZDB-PUB-171123-5

Further genes annotated to more specific terms (27):
klf3, adnpb, slc48a1b, slc25a37, gata1a, rpl18, rps14, adnp2a, sti, hscb, mnr, smim1, dre-mir-451a, vgll4b, ago2, rpl11, ints5, adnp2b, tnnt2a, adnpa, paw, epb41b, eif1axb, bdh2, drll.3,
klf6a, gon4lb
